Organism: Mus musculus
Source: PathWhiz, Enrichment Map gene sets
Note: members projected from human orthologs

Genes (7):
Abcb1a, Abcc1, Abcc2, Abcg2, Slco1b2, Tuba1b, Tubb1

Pathway: Paclitaxel Action Pathway
Identifier: PW000239
